# cilium assembly

Organism: Caenorhabditis elegans
Source: Gene Ontology annotations
Aspect: biological process
Evidence codes: IBA biological aspect of ancestor; IDA direct assay; IEA electronic annotation; IGI genetic interaction; IMP mutant phenotype; ISS sequence or structural similarity; NAS non-traceable author statement

The assembly of a cilium, a specialized eukaryotic organelle that consists of a filiform extrusion of the cell surface. Each cilium is bounded by an extrusion of the cytoplasmic membrane, and contains a regular longitudinal array of microtubules, anchored basally in a centriole.

Genes annotated directly (38):
- ift-81 (Intraflagellar transport protein 81 homolog): involved in, NAS PMID:28479320; IEA
- che-10 (Rootletin): involved in, IMP PMID:17314406
- ift-43 (Intraflagellar transport protein 43 homolog): involved in, NAS PMID:28479320
- dyf-11 (TRAF3-interacting protein 1): involved in, NAS PMID:28479320; IBA
- arl-13 (ADP-ribosylation factor-like protein 13B): involved in, IMP PMID:20530210
- bbs-1 (BBSome complex member BBS1): involved in, NAS PMID:22922713
- dyf-13 (Intraflagellar transport protein 56 homolog): involved in, NAS PMID:28479320
- R02E12.4 (Tektin): involved in, IBA; IEA
- ifta-1 (Anaphase-promoting complex subunit 4-like WD40 domain-containing protein): involved in, NAS PMID:28479320; IEA
- che-3 (Cytoplasmic dynein 2 heavy chain 1): involved in, IGI with daf-11 PMID:1732156; IBA; IEA
- ift-20 (Intraflagellar transport protein 20 homolog): involved in, NAS PMID:28479320; IBA
- ift-74 (Intraflagellar transport protein 74 homolog): involved in, NAS PMID:28479320; IEA
- jbts-14 (Transmembrane protein 237 homolog): involved in, IMP PMID:22152675; IBA
- dyf-6 (Intraflagellar transport protein 46 homolog): involved in, NAS PMID:28479320; IBA
- bbs-4 (BBSome complex member bbs-4): involved in, NAS PMID:22922713; IBA
- osm-6 (Intraflagellar transport protein 52 C-terminal domain-containing protein): involved in, IGI with daf-11 PMID:1732156; IMP PMID:24013594; NAS PMID:28479320; IBA
- bbs-2 (BBSome complex member bbs-2): involved in, NAS PMID:22922713; IBA
- mks-5 (Protein fantom): involved in, IMP PMID:21689635
- bbs-8 (Tetratricopeptide repeat protein 8): involved in, IMP PMID:15231740; NAS PMID:22922713
- bbs-5 (BBSome complex member bbs-5): involved in, NAS PMID:22922713; IBA
- hyls-1 (Centriolar and ciliogenesis-associated protein hyls-1;Hydrolethalus syndrome protein 1 homolog): involved in, IMP PMID:19656802; IBA
- osm-1 (Intraflagellar transport protein osm-1): involved in, IGI with daf-11 PMID:1732156; NAS PMID:28479320; ISS
- odr-3 (Guanine nucleotide-binding protein alpha-17 subunit): involved in, IMP (occurs in AWC) PMID:8348618
- dyf-3 (Clusterin-associated protein 1 homolog): involved in, IDA PMID:15713455; NAS PMID:28479320; IBA; IEA
- che-13 (Intraflagellar transport protein che-13): involved in, IGI with daf-11 PMID:1732156; NAS PMID:28479320
- daf-10 (Intraflagellar transport protein 122 homolog): involved in, IGI with daf-11 PMID:1732156; NAS PMID:28479320; IEA
- unc-101 (AP-1 complex subunit mu-1-I;MHD domain-containing protein): involved in, IMP PMID:17314406
- daf-11 (Receptor-type guanylate cyclase daf-11;guanylate cyclase): involved in, IGI with osm-5 PMID:1732156; IGI with osm-6 PMID:1732156; IGI with daf-10 PMID:1732156; IGI with che-2 PMID:1732156; 5 more
- osm-5 (Intraflagellar transport protein 88 homolog): involved in, IGI with daf-11 PMID:1732156; NAS PMID:28479320
- che-11 (WD_REPEATS_REGION domain-containing protein): involved in, IGI with daf-11 PMID:1732156; NAS PMID:28479320
- ifta-2 (Intraflagellar transport associated protein 2): involved in, NAS PMID:28479320
- dyf-2 (WD repeat-containing protein dyf-2): acts upstream of or within, IMP PMID:22922713 | involved in, NAS PMID:28479320; IBA
- osm-12 (BBSome complex member bbs-7): involved in, IMP PMID:15231740; NAS PMID:22922713; IBA
- osm-3 (Osmotic avoidance abnormal protein 3): involved in, IGI with daf-11 PMID:1732156
- unc-119 (Protein unc-119): involved in, IMP PMID:17314406; IBA
- dyf-1 (Tetratricopeptide repeat protein 30 homolog): involved in, NAS PMID:28479320
- ift-139 (Tetratricopeptide repeat protein 21 homolog): involved in, NAS PMID:28479320
- bbs-9 (Protein pthb1 homolog): involved in, NAS PMID:22922713; IBA

Genes annotated directly: involved in, IBA (18):
- arl-3 (ADP-ribosylation factor-like protein 3)
- arl-6 (ADP-ribosylation factor-like protein 6)
- cdc-14 (Tyrosine-protein phosphatase cdc-14)
- dyf-5 (Serine/threonine-protein kinase dyf-5)
- elmd-1 (ELMO domain-containing protein;ELMO domain-containing protein C56G7.3)
- F52B5.2 (Protein kinase domain-containing protein)
- klp-11 (Kinesin-like protein)
- klp-20 (Kinesin-like protein klp-20)
- klp-7 (Kinesin-like protein)
- mks-1 (MecKel-Gruber Syndrome (MKS) homolog)
- mksr-1 (B9 domain-containing protein 1)
- mksr-2 (B9 domain-containing protein 2)
- rilp-1 (RILP-like protein 1)
- rme-1 (Dynamin-type G domain-containing protein)
- tctn-1 (Tectonic domain-containing protein)
- tmem-138 (Transmembrane protein 138)
- tmem-231 (Transmembrane protein 231)
- txdc-15 (Thioredoxin domain-containing protein)

Genes annotated directly: involved in, IEA; IBA (6):
mks-3, dct-14, F59G1.4, K07C11.10, ptp-8, dyf-19

Complexes and other annotated entities (3):
- BBSome complex: involved in, NAS PMID:22922713
- Intraflagellar transport complex A: involved in, NAS PMID:28479320
- Intraflagellar transport complex B: involved in, NAS PMID:28479320

Further genes annotated to more specific terms (20):
dhc-3, grdn-1, tmem-218, nphp-4, ccep-290, gasr-8, ccep-97, tmem-107, mks-2, rab-28, xbx-1, nphp-1, K04F10.2, cdkl-1, mks-6, sym-4, cfap-20, che-12, fkh-2, tmem-17

Identifier: GO:0060271
Synonyms: ciliogenesis; cilium formation; microtubule-based flagellum assembly
Parent terms: is a cilium organization; is a organelle assembly; is a plasma membrane bounded cell projection assembly
Child terms with annotated genes: axoneme assembly (6); intraciliary transport involved in cilium assembly (3); motile cilium assembly (4); cytosolic ciliogenesis (1); ciliary transition zone assembly (1); non-motile cilium assembly (36)
